Organism: Macaca mulatta
Source: Gene Ontology annotations
Aspect: molecular function
Evidence codes: IEA electronic annotation

Genes annotated directly (1):
- A0A5F7ZXV8: enables, IEA

GO term: histone H3K56me2/H3K56me3 demethylase activity
Catalysis of the removal of a methyl group from a tri or a dimethyl-lysine residue at position 56 of the histone H3 protein.
Identifier: GO:0140760
Synonyms: histone H3-tri/dimethyl-lysine-56 demethylase activity
Parent terms: is a 2-oxoglutarate-dependent dioxygenase activity; is a histone H3 demethylase activity
